cone dystrophy
Caenorhabditis elegans, Alliance of Genome Resources disease annotations

A retinal disease that is characterized by the loss of cone cells, the photoreceptors responsible for both central and color vision.

Identifier: DOID:0050795
Synonyms: retinal cone dystrophy
Parent terms: is a retinal disease
Child terms with annotated genes: cone dystrophy with supernormal rod responses (3); retinal cone dystrophy 4 (1)
Evidence codes: IEA electronic annotation

Associated genes (1):
- yap-1 (Yes-associated protein homolog 1): implicated via orthology, IEA based on Yap1 (Mmu)

Further genes annotated to more specific terms (4):
- kvs-2 (BTB domain-containing protein)
- kvs-4 (BTB domain-containing protein;putative voltage-gated potassium channel subunit kvs-4)
- kvs-5 (BTB domain-containing protein)
- unc-36 (Voltage-dependent calcium channel unc-36)
